Set: R5A(WBbt:0006856)
Species: Caenorhabditis elegans
Database: WormEnrichr library Anatomic Associations WormBase 2018
Set type: genes associated with an anatomical structure

Genes (26):
arl-13, arl-6, bbs-1, bbs-2, bbs-5, bbs-8, cat-2, ceh-13, che-13, che-2, dmd-3, eat-20, gly-2, ins-2, ldb-1, lov-1, mab-20, mab-21, mab-23, mab-3, mec-6, osm-12, osm-5, pkd-2, sop-3,
unc-130
